negative regulation of blood vessel endothelial cell differentiation (GO:0110059)
Mus musculus, miEAA, GO Annotations indirect mature

microRNAs (2):
- mmu-miR-34b-5p
- mmu-miR-7b-5p
